decreased body weight (part 4 of 4)
Mus musculus, Mouse Genome Informatics, Mammalian Phenotype annotations of single-gene genotypes

lower than normal average weight

Identifier: MP:0001262
Synonyms: decreased weight; low body weight; reduced body weight; reduced weight
Parent terms: is a abnormal body weight; is a decreased body size; is a decreased total tissue mass
Child terms with annotated genes: weight loss (317); slow postnatal weight gain (201)

Genes whose perturbation gives this phenotype, continued:
- Rpl38: Rpl38<Rbt>/Rpl38<+> PMID:8995757; Rpl38<Ts>/Rpl38<+>; Rpl38<Ts>/Rpl38<+> PMID:21062742
- Rpl5: Rpl5<Skax23-Jus>/Rpl5<+> PMID:34464976
- Rps12: Rps12<em1.1Nbakr>/Rps12<+> PMID:37272618
- Rps19: Rps19<Mhdadsk3>/Rps19<+> PMID:18641651
- Rps2: Rps2<tm1.1Geno>/Rps2<+> PMID:34103648
- Rps27l (ribosomal protein S27-like): Rps27l<Gt(IST11658B7)Tigm>/Rps27l<Gt(IST11658B7)Tigm> PMID:25144937
- Rps6ka3: Rps6ka3<tm1Ljg>/Y PMID:12765942
- Rps6kb1: Rps6kb1<tm1Gtho>/Rps6kb1<tm1Gtho> PMID:9822608; Rps6kb1<tm1Gtho>/Rps6kb1<tm1Gtho> PMID:18846252
- Rras2: Rras2<em1(IMPC)Ccpcz>/Rras2<em1(IMPC)Ccpcz>
- Rsph1: Rsph1<tm1Htan>/Rsph1<tm1Htan> PMID:18453535
- Rsph9: Rsph9<em1Jwji>/Rsph9<em1Jwji> PMID:32709945
- Rubcn: Rubcn<em1Dgre>/Rubcn<em1Dgre> PMID:27096368
- Runx1: Runx1<tm3(Runx3)Toku>/Runx1<tm3(Runx3)Toku> PMID:15713794
- Runx1t1: Runx1t1<tm1Fc>/Runx1t1<tm1Fc> PMID:11463846
- Runx2: Runx2<tm1Kish>/Runx2<tm1Kish> PMID:9182763; Runx2<tm1Mjo>/Runx2<tm1Mjo> PMID:9182764; Runx2<tm1Gss>/Runx2<+> PMID:11438701
- Runx3: Runx3<tm1Yg>/Runx3<tm1Yg> PMID:15514019; Runx3<tm3.1Yg>/Runx3<tm3.1Yg> PMID:25605327
- Ruvbl1: Ruvbl1<tm1a(EUCOMM)Wtsi>/Ruvbl1<+>
- Rxfp2: Rxfp2<tm1a(EUCOMM)Wtsi>/Rxfp2<tm1a(EUCOMM)Wtsi>
- Rxfp4: Rxfp4<tm1Sora>/Rxfp4<tm1Sora> PMID:25028498
- Ryr1: Ryr1<tm1.1Dhm>/Ryr1<+> PMID:19959667
- Ryr2: Ryr2<tm1.1Msnr>/Ryr2<tm1.1Msnr> PMID:17431507
- Sack1g: Fam83g<tm1a(EUCOMM)Wtsi>/Fam83g<tm1a(EUCOMM)Wtsi>
- Safb: Safb<tm1So>/Safb<tm1So> PMID:15798188
- Samd1: Samd1<tm1Pfi>/Samd1<+> PMID:36810619
- Samd4: Samd4<m1Btlr>/Samd4<m1Btlr> PMID:24799716
- Sardh: Sardh<em1Tzq>/Sardh<em1Tzq> PMID:31815201
- Sbf1: Sbf1<em1Frobi>/Sbf1<em1Frobi> PMID:34718573
- Sbno2: Sbno2<tm1.1Aki>/Sbno2<tm1.1Aki> PMID:23980096
- sbse: sbse/sbse
- Scarb2: Scarb2<tm1Psa>/Scarb2<tm1Psa> PMID:25316793
- Scn1a: Scn1a<tm1Kzy>/Scn1a<tm1Kzy> PMID:17537961; Scn1a<tm1.1Aesc>/Scn1a<tm1.1Aesc> PMID:20100831; Scn1a<tm1.1Swl>/Scn1a<tm1.1Swl> PMID:25725421
- Scn4a: Scn4a<tm1.1Ljh>/Scn4a<tm1.1Ljh> PMID:18317596; Scn4a<tm1Ljh>/Scn4a<tm1Ljh> PMID:18317596
- Scn5a (sodium channel, voltage-gated, type V, alpha): Scn5a<tm1.1Iba>/Scn5a<+> PMID:30144447
- Scn8a: Scn8a<6J>/Scn8a<6J>; Scn8a<dmu>/Scn8a<dmu> PMID:11532991; Scn8a<med-TgA4Bs>/Scn8a<med-TgA4Bs> PMID:7601440; 4 more
- Scnn1b: Scnn1b<tm1Wsh>/Scnn1b<tm1Wsh> PMID:9990092
- Scr: Scr/Scr<+>
- Scube2: Scube2<tm1.1Rbya>/Scube2<tm1.1Rbya> PMID:25639508
- Scyl1: Scyl1<tm1.1Spel>/Scyl1<tm1.1Spel> PMID:23175812; Scyl1<m1Btlr>/Scyl1<m1Btlr>
- Sdccag8: Sdccag8<em1Lji>/Sdccag8<em1Lji> PMID:35503560; Sdccag8<em2Lji>/Sdccag8<em2Lji> PMID:35503560
- Sdr9c7: Sdr9c7<em1Maak>/Sdr9c7<em1Maak> PMID:31671075
- Sec24a: Sec24a<tm1a(KOMP)Wtsi>/Sec24a<tm1a(KOMP)Wtsi>
- Selenop: Selenop<tm1Kohr>/Selenop<tm1Kohr> PMID:12521380
- Sema3a: Sema3a<tm1.1Tyag>/Sema3a<tm1.1Tyag> PMID:9331345
- Septin8: Septin8<tm1a(EUCOMM)Wtsi>/Septin8<tm1a(EUCOMM)Wtsi>
- Serinc1: Serinc1<Gt(OST454985)Lex>/Serinc1<Gt(OST454985)Lex>
- Serp1: Serp1<tm1Hori>/Serp1<tm1Hori> PMID:16705175
- Serpine1: Serpine1<tm1Mlg>/Serpine1<tm1Mlg> PMID:15869599
- Serpini2: Serpini2<pq>/Serpini2<pq> PMID:16184191
- Sertad2 (SERTA domain containing 2): Sertad2<Gt(OST98734)Lex>/Sertad2<Gt(OST98734)Lex> PMID:23291629
- Setmar: Setmar<tm1a(EUCOMM)Wtsi>/Setmar<tm1a(EUCOMM)Wtsi>
- Sftpd: Sftpd<tm1Jhf>/Sftpd<tm1Jhf> PMID:10801980
- Sgcg: Sgcg<tm1Mcn>/Sgcg<tm1Mcn> PMID:10485893
- Sgms1: Sgms1<tm1Kenw>/Sgms1<tm1Kenw> PMID:21115496; Sgms1<Gt(E201D11)Wrst>/Sgms1<Gt(E201D11)Wrst> PMID:27788151
- Sgpl1: Sgpl1<Gt(ROSA)78Sor>/Sgpl1<Gt(ROSA)78Sor> PMID:17143286; Sgpl1<Gt(OST58278)Lex>/Sgpl1<Gt(OST58278)Lex> PMID:19119317
- Sgta (small glutamine-rich tetratricopeptide repeat (TPR)-containing, alpha): Sgta<tm1.1Drmcr>/Sgta<tm1.1Drmcr> PMID:27358191
- Sh2b1: Sh2b1<tm1Ayos>/Sh2b1<tm1Ayos> PMID:11940664
- Sh3pxd2b: Sh3pxd2b<nee>/Sh3pxd2b<nee> PMID:19669234; Sh3pxd2b<tm1.1Arte>/Sh3pxd2b<tm1.1Arte> PMID:27711054
- Shank2: Shank2<tm1.1Tmb>/Shank2<tm1.1Tmb> PMID:22699619
- Shank3: Shank3<tm1.2Bux>/Shank3<tm1.2Bux> PMID:24652766; Shank3<tm1.1Pfw>/Shank3<tm1.1Pfw> PMID:24259569; Shank3<tm1Cmpl>/Shank3<tm1Cmpl> PMID:26134648
- Shh: Shh<tm1.1Rseg>/Shh<tm1.1Rseg> PMID:19287388; Shh<tm1Amc>/Shh<tm1.1Rseg> PMID:19287388
- Siah1a (siah E3 ubiquitin protein ligase 1A): Siah1a<tm1Ddlb>/Siah1a<tm1Ddlb> PMID:11884614
- Sidt2: Sidt2<tm1.1Hzha>/Sidt2<tm1.1Hzha> PMID:23776622
- Sik1: Sik1<tm1.2Berd>/Sik1<tm1.2Berd> PMID:26844205
- Sik3: Sik3<tm1Htake>/Sik3<tm1Htake> PMID:22318228; Sik3<tm1Htake>/Sik3<tm1Htake> PMID:22662228
- Sirpa: Sirpa<tm1Nog>/Sirpa<tm1Nog> PMID:12167615
- Sirt1: Sirt1<tm1.1Ygu>/Sirt1<tm1.1Ygu> PMID:17201918; Sirt1<tm1Mcby>/Sirt1<tm1Mcby> PMID:12482959; Sirt1<tm1Mcby>/Sirt1<tm1Mcby> PMID:17877786
- Sirt6: Sirt6<tm1Fwa>/Sirt6<tm1Fwa> PMID:26629408; Sirt6<tm2.1Cxd>/Sirt6<tm2.1Cxd> PMID:20847051; Sirt6<tm2.2Cxd>/Sirt6<tm2.2Cxd> PMID:20847051; 1 more
- Sirt7: Sirt7<tm1Fwa>/Sirt7<tm1Fwa> PMID:24210820
- Six1: Six1<Cwe>/Six1<Cwe> PMID:19389353
- Skp2: Skp2<tm1Kin>/Skp2<tm1Kin> PMID:10790373
- Sla2: Sla2<em1(IMPC)Ccpcz>/Sla2<em1(IMPC)Ccpcz>
- Slc10a1: Slc10a1<tm1Tac>/Slc10a1<tm1Tac> PMID:25641256
- Slc10a2: Slc10a2<tm1Pda>/Slc10a2<tm1Pda> PMID:12819193
- Slc10a7 (solute carrier family 10 (sodium/bile acid cotransporter family), member 7): Slc10a7<tm1a(EUCOMM)Hmgu>/Slc10a7<tm1a(EUCOMM)Hmgu> PMID:30082715
- Slc11a2 (solute carrier family 11 (proton-coupled divalent metal ion transporters), member 2): Slc11a2<mk>/Slc11a2<mk> PMID:5427253
- Slc12a2: Slc12a2<tm1Bhk>/Slc12a2<tm1Bhk> PMID:10683373; Slc12a2<tm2Bhk>/Slc12a2<tm2Bhk> PMID:10683373
- Slc12a5: Slc12a5<tm1Hsav>/Slc12a5<tm2Hsav> PMID:15813942
- Slc12a6: Slc12a6<tm1.1Garo>/Slc12a6<tm1.1Garo> PMID:22423107
- Slc12a7: Slc12a7<tm1Tjj>/Slc12a7<tm1Tjj> PMID:11976689
- Slc13a1: Slc13a1<tm1Mark>/Slc13a1<tm1Mark> PMID:14578452
- Slc13a5: Slc13a5<tm1.2Helf>/Slc13a5<tm1.2Helf> PMID:21803289; Slc13a5<tm1.2Helf>/Slc13a5<+> PMID:21803289; Slc13a5<M1Btlr>/Slc13a5<M1Btlr>; 2 more
- Slc14a1: Slc14a1<tm1Ask>/Slc14a1<tm1Ask> PMID:17475664
- Slc14a2: Slc14a2<tm1Raf>/Slc14a2<tm1Raf> PMID:15829709
- Slc17a5: Slc17a5<tm1Lex>/Slc17a5<tm1Lex>
- Slc17a7: Slc17a7<tm1Bros>/Slc17a7<tm1Bros> PMID:15103023
- Slc18a2 (solute carrier family 18 (vesicular monoamine), member 2): Slc18a2<tm1Edw>/Slc18a2<tm1Edw> PMID:9427250; Slc18a2<tm2Kmo>/Slc18a2<tm2Kmo> PMID:11463816
- Slc19a1: Slc19a1<tm1Gold>/Slc19a1<tm1Gold> PMID:11266438
- Slc23a4: Slc23a4<tm1a(KOMP)Wtsi>/Slc23a4<tm1a(KOMP)Wtsi>
- Slc24a4: Slc24a4<tm1.1Hazh>/Slc24a4<tm1.1Hazh> PMID:22057188; Slc24a4<m1Btlr>/Slc24a4<m1Btlr>
- Slc25a12: Slc25a12<Gt(OST123999)Lex>/Slc25a12<Gt(OST123999)Lex> PMID:15987682
- Slc25a21: Slc25a21<tm1a(KOMP)Wtsi>/Slc25a21<tm1a(KOMP)Wtsi>
- Slc25a38: Slc25a38<tm1a(EUCOMM)Wtsi>/Slc25a38<+>
- Slc26a3: Slc26a3<tm1Sole>/Slc26a3<tm1Sole> PMID:17001077
- Slc26a4: Slc26a4<em1Jgao>/Slc26a4<em1Jgao> PMID:31155292
- Slc26a5: Slc26a5<tm1Jnz>/Slc26a5<tm1Jnz> PMID:12239568; Slc26a5<tm1Jnz>/Slc26a5<+> PMID:12239568
- Slc27a4: Slc27a4<tm1Wsr>/Slc27a4<tm1Wsr> PMID:12821645; Slc27a4<tm1.1Wsr>/Slc27a4<tm1.1Wsr> PMID:12821645
- Slc27a5: Slc27a5<tm1Asta>/Slc27a5<tm1Asta> PMID:16618417
- Slc29a1: Slc29a1<tm1Msg>/Slc29a1<tm1Msg> PMID:15258586
- Slc2a1: Slc2a1<Rgsc200>/Slc2a1<+> PMID:31399478
- Slc2a2: Slc2a2<tm1Thor>/Slc2a2<tm1Thor> PMID:9354799
- Slc2a8: Slc2a8<tm1Khm>/Slc2a8<tm1Khm> PMID:22822162
- Slc2a9: Slc2a9<tm1.2Thor>/Slc2a9<tm1.2Thor> PMID:19706426
- Slc30a10: Slc30a10<tm1.1Sommu>/Slc30a10<tm1.1Sommu> PMID:28461334
- Slc30a4: Slc30a4<lm>/Slc30a4<lm> PMID:6512240
- Slc30a5: Slc30a5<tm1Ynak>/Slc30a5<tm1Ynak> PMID:12095919
- Slc34a1: Slc34a1<tm1Hten>/Slc34a1<tm1Hten> PMID:9560283; Slc34a1<tm1Hten>/Slc34a1<tm1Hten> PMID:19570882
- Slc35c1: Slc35c1<tm1Cknr>/Slc35c1<tm1Cknr> PMID:17276979
- Slc35e1: Slc35e1<em1Cya>/Slc35e1<em1Cya> PMID:37296095
- Slc37a4: Slc37a4<tm1Jyc>/Slc37a4<tm1Jyc> PMID:12925567
- Slc38a10: Slc38a10<tm1a(EUCOMM)Wtsi>/Slc38a10<tm1a(EUCOMM)Wtsi>; Slc38a10<tm2a(EUCOMM)Wtsi>/Slc38a10<tm2a(EUCOMM)Wtsi>; Slc38a10<tm1a(EUCOMM)Wtsi>/Slc38a10<tm1a(EUCOMM)Wtsi> PMID:24652767
- Slc38a3: Slc38a3<m1Ingm>/Slc38a3<m1Ingm> PMID:26490457
- Slc38a4: Slc38a4<em#Smtb>/Slc38a4<+> PMID:31570606; Slc38a4<em#Smtb>/Slc38a4<em#Smtb> PMID:31570606; Slc38a4<em1Smtb>/Slc38a4<+> PMID:31570606; 2 more
- Slc39a14: Slc39a14<tm1Thir>/Slc39a14<tm1Thir> PMID:21445361
- Slc3a1: Slc3a1<pbl>/Slc3a1<pbl> PMID:12923163
- Slc44a4: Slc44a4<tm1.2Said>/Slc44a4<tm1.2Said> PMID:38713615
- Slc4a1: Slc4a1<tm1Llp>/Slc4a1<tm1Llp> PMID:17056673
- Slc4a4: Slc4a4<tm1Ges>/Slc4a4<tm1Ges> PMID:17192275
- Slc52a3: Slc52a3<tm2a(KOMP)Wtsi>/Slc52a3<tm2a(KOMP)Wtsi> PMID:27272163
- Slc5a1: Slc5a1<Gt(OST315271)Lex>/Slc5a1<Gt(OST315271)Lex> PMID:23149623
- Slc5a2 (solute carrier family 5 (sodium/glucose cotransporter), member 2): Slc5a2<tm1Lex>/Slc5a2<tm1Lex> PMID:23149623
- Slc6a1: Slc6a1<tm1Mlit>/Slc6a1<tm1Mlit> PMID:16683252
- Slc6a19: Slc6a19<tm1Dgen>/Slc6a19<tm1Dgen> PMID:21636576
- Slc6a2: Slc6a2<tm1Mca>/Slc6a2<tm1Mca> PMID:10769386
- Slc6a3: Slc6a3<tm1Mca>/Slc6a3<tm1Mca> PMID:9247269
- Slc6a5: Slc6a5<m1J>/Slc6a5<m1J> PMID:22272310
- Slc6a6: Slc6a6<tm1Jaz>/Slc6a6<tm1Jaz> PMID:18407290
- Slc6a8: Slc6a8<tm1.2Clar>/Y PMID:21249153; Slc6a8<tm1.2Lbar>/Y PMID:25485098; Slc6a8<tm1.2Lbar>/Y PMID:27466184; 1 more
- Slc6a9: Slc6a9<tm1Betz>/Slc6a9<tm1Betz> PMID:14622582
- Slc72a1: Mfsd14a<tm1Coll>/Mfsd14a<tm1Coll> PMID:27107036
- Slc7a1: Slc7a1<tm1Rbmn>/Slc7a1<tm1Rbmn> PMID:9106662
- Slc7a10: Slc7a10<tm1Dgen>/Slc7a10<tm1Dgen> PMID:16026768
- Slc9a1: Slc9a1<tm1Smb>/Slc9a1<tm1Smb> PMID:10199808
- Slit3: Slit3<tm1Dor>/Slit3<tm1Dor> PMID:12702769; Slit3<tm1.1Dor>/Slit3<tm1.1Dor> PMID:12702769
- Slitrk1: Slitrk1<tm1Jaru>/Slitrk1<tm1Jaru> PMID:18794888
- Slitrk6: Slitrk6<tm1.1Jaru>/Slitrk6<tm1.1Jaru> PMID:21298075
- Slurp1: Slurp1<tm1Lex>/Slurp1<tm1Lex> PMID:24499735; Slurp1<tm1.1Sgy>/Slurp1<tm1.1Sgy> PMID:24499735
- Slx4: Slx4<tm1a(EUCOMM)Wtsi>/Slx4<tm1a(EUCOMM)Wtsi> PMID:21240276; Slx4<tm1a(EUCOMM)Wtsi>/Slx4<tm1a(EUCOMM)Wtsi>; Slx4<m1Btlr>/Slx4<m1Btlr>
- Smad3: Smad3<tm1Cxd>/Smad3<tm1Cxd> PMID:11906909
- Smad7: Smad7<tm1Rheu>/Smad7<tm1Rheu> PMID:16709837
- Smarcad1: Smarcad1<tm1Gos>/Smarcad1<tm1Gos> PMID:10415348
- Smarcal1: Smarcal1<tm1.1Cfbo>/Smarcal1<tm1.1Cfbo> PMID:22378147
- Smc3: Smc3<tm1a(EUCOMM)Wtsi>/Smc3<+> PMID:23870131; Smc3<tm1a(EUCOMM)Wtsi>/Smc3<+>
- Smc6 (structural maintenance of chromosomes 6): Smc6<tm1Arln>/Smc6<tm1Arln> PMID:23518413
- Smdt1: Smdt1<em2Fink>/Smdt1<em2Fink> PMID:32017711
- Smndc1: Smndc1<em1Rkbr>/Smndc1<em1Rkbr> PMID:39150991; Smndc1<em2Rkbr>/Smndc1<em2Rkbr> PMID:39150991
- Smoc1: Smoc1<Tn(sb-lacZ,GFP)IR3.PV384Jtak>/Smoc1<Tn(sb-lacZ,GFP)IR3.PV384Jtak> PMID:21194678; Smoc1<tm1a(EUCOMM)Wtsi>/Smoc1<+>
- Smpd1: Smpd1<tm1Esc>/Smpd1<tm1Esc> PMID:7670466
- Sms: Sms<tm1a(EUCOMM)Wtsi>/Y; Sms<tm1a(EUCOMM)Wtsi>/Y PMID:24652767
- Smtn: Smtn<m1Btlr>/Smtn<m1Btlr>
- Snap25: Snap25<tm2Mcw>/Snap25<tm2Mcw> PMID:15470145; Snap25<tm1Bark>/Snap25<tm1Bark> PMID:19043548; Snap25<tm1.1Bark>/Snap25<tm1.1Bark> PMID:19043548
- Snap91: Snap91<tm1.1Tmar>/Snap91<tm1.1Tmar> PMID:26412491
- Snrnp40 (small nuclear ribonucleoprotein 40 (U5)): Snrnp40<swp>/Snrnp40<swp> PMID:31427773; Snrnp40<em1Btlr>/Snrnp40<swp> PMID:31427773
- Snrpn: Snrpn<tm1Rsnk>/Snrpn<+> PMID:16368707; Snrpn<tm2Alb>/Snrpn<+> PMID:11431693
- Snx10 (sorting nexin 10): Snx10<em1Ael>/Snx10<em1Ael> PMID:32278070; Snx10<em2Ael>/Snx10<em2Ael> PMID:32278070
- Snx5: Snx5<Gt(XA155)Byg>/Snx5<Gt(XA155)Byg> PMID:23526992
- Socs1: Socs1<tm1Wehi>/Socs1<tm1Wehi> PMID:9826711; Socs1<tm2Wehi>/Socs1<tm2Wehi> PMID:11606785
- Socs6: Socs6<tm1Dlk>/Socs6<tm1Dlk> PMID:12052866
- Socs7: Socs7<tm1Wsa>/Socs7<tm1Wsa> PMID:15494444; Socs7<M1Btlr>/Socs7<M1Btlr>; Socs7<M1Btlr>/Socs7<+>
- Sod1: Sod1<m1H>/Sod1<m1H> PMID:25468678
- Sod2: Sod2<tm1Leb>/Sod2<tm1Leb> PMID:8790408; Sod2<tm1Cje>/Sod2<tm1Cje> PMID:11677043
- Sos1: Sos1<tm1.2Rak>/Sos1<tm1.2Rak> PMID:21041952; Sos1<tm1.2Rak>/Sos1<+> PMID:21041952
- Sox14: Sox14<em1(IMPC)Ccpcz>/Sox14<em1(IMPC)Ccpcz>
- Sox3: Sox3<tm1.1Lja>/Sox3<tm1.1Lja> PMID:14585968; Sox3<tm1.1Lja>/Y PMID:14585968
- Sox8: Sox8<tm1Weg>/Sox8<tm1Weg> PMID:11564878
- Sox9: Sox9<Bbfc>/Sox9<+> PMID:26234751
- Sp6: Sp6<tm1.1Ibmm>/Sp6<tm1.1Ibmm> PMID:18297738
- Sparc: Sparc<tm1a(EUCOMM)Wtsi>/Sparc<tm1a(EUCOMM)Wtsi>
- Spast (spastin): Spast<tm1.1Evre>/Spast<tm1.1Evre> PMID:27019090
- Spg7: Spg7<tm1Eir>/Spg7<tm1Eir> PMID:14722615
- Spindoc (spindlin interactor and repressor of chromatin binding): Spindoc<em1Mtb>/Spindoc<em1Mtb> PMID:34737271; Spindoc<em2Mtb>/Spindoc<em2Mtb> PMID:34737271
- Spink1: Spink1<tm1Kymm>/Spink1<tm1Kymm> PMID:16083722
- Spns2: Spns2<tm1Tni>/Spns2<tm1Tni> PMID:22723910
- Sppl3: Sppl3<Gt(OST279815)Lex>/Sppl3<Gt(OST279815)Lex> PMID:20562862
- Spr: Spr<tm1Lex>/Spr<tm1Lex> PMID:18201550
- Spred1: Spred1<tm1Hiin>/Spred1<tm1Hiin> PMID:15630138; Spred1<em1(IMPC)Ccpcz>/Spred1<em1(IMPC)Ccpcz>
- Spred2: Spred2<Gt(XB228)Byg>/Spred2<Gt(XB228)Byg> PMID:15946934
- Sprn: Sprn<tm1Geno>/Sprn<tm1Geno> PMID:22619325
- Spry4: Spry4<tm1Ayos>/Spry4<tm1Ayos> PMID:17156747
- Spryd3: Spryd3<tm1a(EUCOMM)Hmgu>/Spryd3<tm1a(EUCOMM)Hmgu>
- sps: sps/sps
- Sptbn1: Sptbn1<tm1a(EUCOMM)Wtsi>/Sptbn1<+>
- Sptbn4: Sptbn4<tm1Msol>/Sptbn4<tm1Msol> PMID:15381686
- Sptssb: Sptssb<Tvrm122>/Sptssb<Tvrm122> PMID:26438849
- Src (src proto-oncogene, non-receptor tyrosine kinase): Src<tm1Sor>/Src<tm1Sor> PMID:1997203; Src<inl>/Src<inl> PMID:26464974
- Srrm3: Srrm3<Gt(IST12726F8)Tigm>/Srrm3<Gt(IST12726F8)Tigm> PMID:30995482
- Srsf7 (serine and arginine-rich splicing factor 7): Srsf7<em1Mmri>/Srsf7<+> PMID:32146325
- Sstr5: Sstr5<tm1Hawi>/Sstr5<tm1Hawi> PMID:12511609
- St14: St14<tm1Bug>/St14<tm1Bug> PMID:12032844
- St18: St18<tm1a(KOMP)Wtsi>/St18<tm1a(KOMP)Wtsi>
- St6galnac2: St6galnac2<tm1.1Cfg>/St6galnac2<tm1.1Cfg> PMID:23118208
- Star: Star<tm1Klp>/Star<tm1Klp> PMID:9326645
- Stard13: Stard13<tm1Ioln>/Stard13<tm1Ioln> PMID:19668331
- Stard4: Stard4<tm1.2Bres>/Stard4<tm1.2Bres> PMID:19965609
- Stat3: Stat3<tm1Dnl>/Stat3<tm1Dlv> PMID:14673173
- Stat5b: Stat5b<tm1Jni>/Stat5b<tm1Jni> PMID:9630227; Stat5b<tm1Hwd>/Stat5b<tm1Hwd> PMID:9207075
- Stim1: Stim1<tm1.1Pg>/Stim1<+> PMID:31666234; Stim1<tm3Ics>/Stim1<+> PMID:30576443
- Stk36: Stk36<tm1.1Ptch>/Stk36<tm1.1Ptch> PMID:16055716; Stk36<tm1Lex>/Stk36<tm1Lex> PMID:21746835
- Stk40: Stk40<tm1Nju>/Stk40<tm1Nju> PMID:23293024
- Stpy: Stpy/Stpy<+> PMID:9467016
- Stra6: Stra6<Gt(OST353837)Lex>/Stra6<Gt(OST353837)Lex>; Stra6<tm1Jvli>/Stra6<tm1Jvli> PMID:24852372
- Strbp: Strbp<Gt(pGT1.8geo)8Pgr>/Strbp<Gt(pGT1.8geo)8Pgr> PMID:11336498
- stu: stu/stu PMID:7470926; stu/stu PMID:7225892
- Stub1: Stub1<tm1Lex>/Stub1<tm1Lex>; Stub1<tm1Atak>/Stub1<tm1Atak> PMID:16111477
- Stx1a (syntaxin 1A (brain)): Stx1a<tm1Gwz>/Stx1a<tm1Gwz> PMID:18713622
- Stxbp5l: Stxbp5l<tm1.1Aljg>/Stxbp5l<tm1.1Aljg> PMID:24744148
- Sulf2: Sulf2<Gt(XST155)Byg>/Sulf2<Gt(XST155)Byg> PMID:17116694; Sulf2<tm1Clrm>/Sulf2<tm1Clrm> PMID:16901266; Sulf2<tm1.1Cpe>/Sulf2<tm1.1Cpe> PMID:17720696; 1 more
- Supt7l: Supt7l<tm1a(EUCOMM)Wtsi>/Supt7l<+>
- Surf1: Surf1<tm1Zev>/Surf1<tm1Zev> PMID:12566387
- Synb: Synb<tm1.2Ics>/Synb<tm1.2Ics> PMID:22032925
- Syne1: Syne1<tm1.1Mcn>/Syne1<tm1.1Mcn> PMID:19008300; Syne1<tm1.1Chen>/Syne1<tm1.1Chen> PMID:19864491
- Sypl2 (synaptophysin like 2): Sypl2<tm1Hta>/Sypl2<tm1Hta> PMID:10613905; Sypl2<tm1Hta>/Sypl2<+> PMID:10613905
- Syt2: Syt2<tm1Sud>/Syt2<tm1Sud> PMID:17192432; Syt2<m1Ingm>/Syt2<m1Ingm> PMID:16642042
- Sytl4: Sytl4<tm1Tiz>/Sytl4<tm1Tiz> PMID:16216924
- Szt1: Szt1/Szt1<+> PMID:12700166
- t: t<AE5>/t<AE5> PMID:1003081
- Tacr3: Tacr3<tm1Jasi>/Tacr3<tm1Jasi> PMID:22253416
- Tafa5: Tafa5<em1Yw>/Tafa5<em1Yw> PMID:32317715
- Taok1: Taok1<em1Bcgen>/Taok1<+> PMID:37656623
- Tarbp2: Tarbp2<tm1Reb>/Tarbp2<tm1Reb> PMID:10369260; Tarbp2<tm1.2Dzw>/Tarbp2<tm1.2Dzw> PMID:26029872
- Tbc1d1: Tbc1d1<Gt(E140H06)Wrst>/Tbc1d1<Gt(E140H06)Wrst> PMID:23892475
- Tbc1d2 (TBC1 domain family, member 2): Tbc1d2<tm1(NCOM)Cmhd>/Tbc1d2<tm1(NCOM)Cmhd>
- Tbl1xr1: Tbl1xr1<em2H>/Tbl1xr1<em2H> PMID:35416977
- Tcf20: Tcf20<em1Jwji>/Tcf20<em1Jwji> PMID:32510763
- Tcf4: Tcf4<em1Bdph>/? PMID:29222403
- Tcf7l2: Tcf7l2<em1Nobr>/Tcf7l2<+> PMID:21673050; Tcf7l2<em2Nobr>/Tcf7l2<+> PMID:21673050
- Tcirg1: Tcirg1<oc>/Tcirg1<oc> PMID:3998439; Tcirg1<tm1Ypl>/Tcirg1<tm1Ypl> PMID:10581033; Tcirg1<tm1Utku>/Tcirg1<tm1Utku> PMID:15294947
- Tenm4: Tenm4<Tg(Col2a1-Hspg2)2Yoya>/Tenm4<Tg(Col2a1-Hspg2)2Yoya> PMID:22915103
- Tent5a: Tent5a<em1(IMPC)Ccpcz>/Tent5a<em1(IMPC)Ccpcz>
- Terc: Terc<tm1Rdp>/Terc<tm1Rdp> PMID:17360455
- Tert: Tert<tm3Rdp>/Tert<tm3Rdp> PMID:22341455
- Tet1: Tet1<tuft>/Tet1<tuft> PMID:26989192
- Tff1: Tff1<tm1a(EUCOMM)Wtsi>/Tff1<tm1a(EUCOMM)Wtsi>
- Tfr2: Tfr2<tm1.1Anro>/Tfr2<tm1.1Anro> PMID:20179178
- Tg: Tg<cog>/Tg<cog> PMID:1508304; Tg<m1Btlr>/Tg<m1Btlr>; Tg<m2Btlr>/Tg<m2Btlr>; 2 more
- Tgfb1: Tgfb1<tm1Rif>/Tgfb1<tm1Rif> PMID:19022904; Tgfb1<tm1(Tgfb3)Kul>/Tgfb1<tm1(Tgfb3)Kul> PMID:24056369
- Tgfb2: Tgfb2<tm1Doe>/Tgfb2<tm1Doe> PMID:9217007
- Tgfbi: Tgfbi<tm1Zhao>/Tgfbi<tm1Zhao> PMID:19117985
- Tgm1: Tgm1<tm1Kfyn>/Tgm1<tm1Kfyn> PMID:9448282
- Th: Th<tm1Rpa>/Th<tm1Rpa> PMID:7715703; Th<tm2Rpa>/Th<tm2Rpa> PMID:7715703
- Thbs4: Thbs4<tm1Dgen>/Thbs4<tm1Dgen> PMID:22362893
- Themis2: Themis2<tm1a(KOMP)Wtsi>/Themis2<tm1a(KOMP)Wtsi>
- Thoc1 (THO complex 1): Thoc1<tm2Dwg>/Thoc1<tm2Dwg> PMID:17211872
- Thoc2: Thoc2<em1Gecz>/Y PMID:38331934
- Thra: Thra<tm2Ven>/Thra<tm2Ven> PMID:11731613; Thra<tm2Jas>/Thra<tm2Jas> PMID:17327419; Thra<tm3Ven>/Thra<tm3Ven> PMID:12356724; 6 more
- Thrb: Thrb<tm6.1Few>/Thrb<tm6.1Few> PMID:19439650; Thrb<tm6.1Few>/Thrb<+> PMID:19439650; Thrb<tm1Olc>/Thrb<tm1Olc> PMID:17327419
- Timp3: Timp3<tm1Rkho>/Timp3<tm1Rkho> PMID:15262835
- Tks: Tks/Tks<+>
- Tkt: Tkt<tm1Jpi>/Tkt<+> PMID:12167708
- Tle4 (transducin-like enhancer of split 4): Tle4<tm1.2Dasw>/Tle4<tm1.2Dasw> PMID:25153823
- Tlr2: Tlr2<tm1Aki>/Tlr2<tm1Aki> PMID:28769782
- Tlr4: Tlr4<Lps-d>/Tlr4<Lps-d> PMID:17519423
- Tmc6: Tmc6<tm1a(EUCOMM)Wtsi>/Tmc6<tm1a(EUCOMM)Wtsi>
- Tmcc2: Tmcc2<em1Tar>/Tmcc2<em1Tar> PMID:35563652
- Tmco1: Tmco1<em1Smoc>/Tmco1<em1Smoc> PMID:27212239; Tmco1<tm1Tsta>/Tmco1<tm1Tsta> PMID:29467381
- Tmem116: Tmem116<tm1b(EUCOMM)Hmgu>/Tmem116<tm1b(EUCOMM)Hmgu>
- Tmem119: Tmem119<tm1Tfur>/Tmem119<tm1Tfur> PMID:22416756
- Tmem203: Tmem203<tm1.1Roml>/Tmem203<tm1.1Roml> PMID:25996873
- Tmem218: Tmem218<Gt(OST40451)Lex>/Tmem218<Gt(OST40451)Lex> PMID:25161209
- Tmem68: Tmem68<tm1a(EUCOMM)Wtsi>/Tmem68<tm1a(EUCOMM)Wtsi> PMID:37648867
- Tmem94: Tmem94<tm1a(EUCOMM)Wtsi>/Tmem94<+>
- Tmem98: Tmem98<tm1a(EUCOMM)Wtsi>/Tmem98<+>
- Tmprss15: Tmprss15<tm1a(KOMP)Wtsi>/Tmprss15<tm1a(KOMP)Wtsi>
- Tnf: Tnf<tm1Gkl>/Tnf<tm1Gkl> PMID:9287059; Tnf<tm2Gkl>/Tnf<tm2Gkl> PMID:10204494
- Tnfsf11: Tnfsf11<tm1Ywc>/Tnfsf11<tm1Ywc> PMID:22836362; Tnfsf11<tm1(TNFSF11)Kost>/Tnfsf11<tm1(TNFSF11)Kost> PMID:19016581; Tnfsf11<tm1.2Htaka>/Tnfsf11<tm1.2Htaka> PMID:21909105; 1 more
- Tnik: Tnik<tm1Teya>/Tnik<tm1Teya> PMID:27562646
- Tnip1: Tnip1<Gt(E059E05)Wrst>/Tnip1<Gt(E059E05)Wrst> PMID:22011580
- Tnks2: Tnks2<tm1.1Yjc>/Tnks2<tm1.1Yjc> PMID:16507984; Tnks2<tm1Susm>/Tnks2<tm1Susm> PMID:16507985; Tnks2<tm1.1Susm>/Tnks2<tm1.1Susm> PMID:16507985
- Tnn: Tnn<tm1b(KOMP)Wtsi>/Tnn<tm1b(KOMP)Wtsi> PMID:33552067
- Tnnt3: Tnnt3<tm2a(KOMP)Wtsi>/Tnnt3<+> PMID:23775847
- Tnrc6b: Tnrc6b<Gt(IST12075C8)Tigm>/Tnrc6b<Gt(IST12075C8)Tigm> PMID:28811219
- Tns3: Tns3<Gt(XK294)Byg>/Tns3<Gt(XK294)Byg> PMID:15733665
- Tomt: Tomt<m1Btlr>/Tomt<m1Btlr> PMID:18794526
- Topors: Topors<Gt(DTM034)Byg>/Topors<Gt(DTM034)Byg> PMID:20429939
- Tor1a: Tor1a<tm4.2Wtd>/Tor1a<tm4.2Wtd> PMID:26370418; Tor1a<tm2Wtd>/Tor1a<tm4.2Wtd> PMID:26370418
- Tph2 (tryptophan hydroxylase 2): Tph2<tm1Lex>/Tph2<tm1Lex> PMID:18923670; Tph2<tm1Bdr>/Tph2<tm1Bdr> PMID:19520831; Tph2<tm2.2Pasq>/Tph2<tm2.2Pasq> PMID:26291320
- Tpi1: Tpi1<tm1a(EUCOMM)Wtsi>/Tpi1<+>
- Tpo: Tpo<R479C>/Tpo<R479C> PMID:16762971
- Tpst1: Tpst1<tm1Klm>/Tpst1<tm1Klm> PMID:11964405
- Traf3: Traf3<tm1Bal>/Traf3<tm1Bal> PMID:8934568
- Traf4: Traf4<tm1Lind>/Traf4<tm1Lind> PMID:10934170; Traf4<tm2Lind>/Traf4<tm2Lind> PMID:10934170; Traf4<tm1Mrio>/Traf4<tm1Mrio> PMID:11943846
- Traf6 (TNF receptor-associated factor 6): Traf6<tm1Mak>/Traf6<tm1Mak> PMID:10215628; Traf6<tm1Jino>/Traf6<tm1Jino> PMID:10421844
- Trafd1: Trafd1<tm1a(EUCOMM)Wtsi>/Trafd1<tm1a(EUCOMM)Wtsi>
- Trap1: Trap1<Gt(E150H04)Wrst>/Trap1<Gt(E150H04)Wrst> PMID:25088416
- Trat1: Trat1<tm1Lsmn>/Trat1<tm1Lsmn> PMID:16612002
- Trex1: Trex1<em3Gpt>/Trex1<em3Gpt> PMID:36217001
- Trhr: Trhr<tm1Bau>/Trhr<tm1Bau> PMID:25490146
- Trib1: Trib1<tm1Aki>/Trib1<tm1Aki> PMID:17724128
- Trib2: Trib2<Tg(Thy1-Trh/APP*)2.1Ingm>/Trib2<Tg(Thy1-Trh/APP*)2.1Ingm> PMID:21900558
- Trim66: Trim66<tm1a(EUCOMM)Wtsi>/Trim66<tm1a(EUCOMM)Wtsi>
- trm: trm/trm PMID:5431114
- Trmt10a: Trmt10a<tm1a(EUCOMM)Wtsi>/Trmt10a<tm1a(EUCOMM)Wtsi>; Trmt10a<em1Tomik>/Trmt10a<em1Tomik> PMID:38950903
- Trp53: Trp53<tm3.1Glo>/Trp53<+> PMID:23656786; Trp53<tm1Brd>/Trp53<tm8Xu> PMID:20818388
- Trp53bp1: Trp53bp1<tm1Jc>/Trp53bp1<tm1Jc> PMID:12640136; Trp53bp1<Gt(OST94324)Lex>/Trp53bp1<Gt(OST94324)Lex> PMID:12578828
- Trpv2: Trpv2<tm1Mijc>/Trpv2<tm1Mijc> PMID:20118928
- Tsc22d3 (TSC22 domain family, member 3): Tsc22d3<tm1.2Hum>/Y PMID:22556341
- Tshb: Tshb<tm1Hru>/Tshb<tm1Hru> PMID:23758111
- Tshr: Tshr<hyt>/Tshr<hyt> PMID:11530227; Tshr<hyt-2J>/Tshr<hyt-2J>; Tshr<m1Btlr>/Tshr<m1Btlr>
- tsl: tsl/tsl
- Tsn: Tsn<Gt(OST63223)Lex>/Tsn<Gt(OST63223)Lex> PMID:12944470
- Ttc7 (tetratricopeptide repeat domain 7): Ttc7<hea>/Ttc7<hea> PMID:6678340; Ttc7<hea>/Ttc7<hea> PMID:15155459; Ttc7<fsn>/Ttc7<fsn> PMID:7579418; 1 more
- Ttll1: Ttll1<Gt(OST372941)Lex>/Ttll1<Gt(OST372941)Lex> PMID:20442420
- Ttll4: Ttll4<tm1a(EUCOMM)Wtsi>/Ttll4<tm1a(EUCOMM)Wtsi>
- Ttn: Ttn<mdm>/Ttn<mdm> PMID:14741210
- Tuba1a: Tuba1a<Jna>/Tuba1a<+> PMID:17218254
- Tusc2: Tusc2<tm1Avi>/Tusc2<tm1Avi> PMID:17318811; Tusc2<tm1Avi>/Tusc2<tm1Avi> PMID:28351997
- Tut4: Tut4<Gt(RRR277)Byg>/Tut4<Gt(RRR277)Byg> PMID:23209448
- Twf1: Twf1<tm1a(EUCOMM)Wtsi>/Twf1<tm1a(EUCOMM)Wtsi>
- Twsg1: Twsg1<tm1Emdr>/Twsg1<tm1Emdr> PMID:14681194; Twsg1<tm1Dgen>/Twsg1<tm1Dgen>; Twsg1<tm1.1Mboc>/Twsg1<tm1.1Mboc> PMID:15013800
- Tyrp1: Tyrp1<b>/Tyrp1<b-3CHLe>
- Ube2a: Ube2a<tm1Agr>/Y PMID:15169909; Ube2a<tm1Agr>/Ube2a<tm1Agr> PMID:15169909
- Ube2j1: Ube2j1<tm1.2Hpl>/Ube2j1<tm1.2Hpl> PMID:25320092
- Ube3a (ubiquitin protein ligase E3A): Ube3a<tm1Alb>/Ube3a<+> PMID:9808466
- Ube3b: Ube3b<Gt(RRJ142)Byg>/Ube3b<Gt(RRJ142)Byg> PMID:23200864; Ube3b<tm1a(EUCOMM)Hmgu>/Ube3b<tm1a(EUCOMM)Hmgu> PMID:30808755
- Ubl4a: Ubl4a<tm1.2Arte>/Y PMID:26195787; Ubl4a<tm1.2Arte>/Ubl4a<tm1.2Arte> PMID:26195787
- Ubr1: Ubr1<tm1Avar>/Ubr1<tm1Avar> PMID:11689692
- Ubr3: Ubr3<tm1Ytkw>/Ubr3<tm1Ytkw> PMID:17462990
- Uchl1: Uchl1<gad>/Uchl1<gad> PMID:11555633; Uchl1<tm1Dgen>/Uchl1<tm1Dgen> PMID:39667488
- Uchl3: Uchl3<tm1Tilg>/Uchl3<tm1Tilg> PMID:11555633
- Ucp1: Ucp1<tm1Kz>/Ucp1<tm1Kz> PMID:12569166
- Ufl1: Ufl1<tm1a(EUCOMM)Wtsi>/Ufl1<+>
- Ugt8a: Ugt8a<tm1Pop>/Ugt8a<tm1Pop> PMID:8706126
- Uhrf1: Uhrf1<tm1a(EUCOMM)Wtsi>/Uhrf1<+>
- Ulk4 (unc-51-like kinase 4): Ulk4<tm1a(KOMP)Wtsi>/Ulk4<tm1a(KOMP)Wtsi> PMID:27445138
- Umod: Umod<Urehd1>/Umod<+> PMID:17264314; Umod<urehr4>/Umod<urehr4> PMID:19692485; Umod<urehr4>/Umod<+> PMID:19692485; 3 more
- Unc5c: Unc5c<rcmTg(Tert)5Hwl>/Unc5c<rcmTg(Tert)5Hwl> PMID:14562603
- Unc79: Unc79<tm1Mnkm>/Unc79<tm1Mnkm> PMID:16807365; Unc79<Lwt>/Unc79<+> PMID:20714347
- Usp1: Usp1<tm1.1Ada>/Usp1<tm1.1Ada> PMID:19217432
- Usp12: Usp12<tm1a(EUCOMM)Hmgu>/Usp12<tm1a(EUCOMM)Hmgu>
- Usp14: Usp14<nmf375>/Usp14<nmf375> PMID:24358326; Usp14<ax-J>/Usp14<ax-J> PMID:24358326
- Usp19: Usp19<Gt(XG128)Byg>/Usp19<Gt(XG128)Byg> PMID:26048142
- Usp20: Usp20<em1Cya>/Usp20<em1Cya> PMID:33177714
- Usp22: Usp22<tm1a(KOMP)Wtsi>/Usp22<tm1a(KOMP)Wtsi> PMID:26431380
- Usp33: Usp33<tm1a(EUCOMM)Wtsi>/Usp33<tm1a(EUCOMM)Wtsi>
- Usp42: Usp42<tm2a(EUCOMM)Wtsi>/Usp42<tm2a(EUCOMM)Wtsi>
- Utf1: Utf1<tm1Okud>/Utf1<tm1Okud> PMID:23874519
- Vamp2: Vamp2<tm1Sud>/Vamp2<+> PMID:26412491
- Vcp: Vcp<tm1Itl>/Vcp<tm1Itl> PMID:23029473; Vcp<em1Kene>/Vcp<+> PMID:35430252
- Vcpip1: Vcpip1<em1Zlou>/Vcpip1<em1Zlou> PMID:32649882
- Vdr: Vdr<tm1Ska>/Vdr<tm1Ska> PMID:11687634; Vdr<tm1Mbd>/Vdr<tm1Mbd> PMID:9275211; Vdr<tm1Tyam>/Vdr<tm1Tyam> PMID:15998839; 2 more
- Vegfa: Vegfa<tm1Pec>/Vegfa<tm1Pec> PMID:10229225; Vegfa<tm4Pec>/Vegfa<tm4Pec> PMID:11827992
- Vgf (VGF nerve growth factor inducible): Vgf<tm1Srjs>/Vgf<tm1Srjs> PMID:10433265
- Vgll4 (vestigial like family member 4): Vgll4<tm1b(EUCOMM)Hmgu>/Vgll4<tm1b(EUCOMM)Hmgu> PMID:30789911
- Vipr1: Vipr1<tm1Msod>/Vipr1<tm1Msod> PMID:21697765
- Vipr2: Vipr2<tm1Hmh>/Vipr2<tm1Hmh> PMID:12239111
- Vldlr: Vldlr<tm1Her>/Vldlr<tm1Her> PMID:7667310
- Vps54: Vps54<Gt(RRI497)Byg>/Vps54<wr> PMID:16244655; Vps54<wr>/Vps54<wr> PMID:1955109
- Vti1b: Vti1b<tm1Gfvm>/Vti1b<tm1Gfvm> PMID:12861006
- Wasf1: Wasf1<tm1Jsco>/Wasf1<tm1Jsco> PMID:12578964
- Washc5: Washc5<tm1a(EUCOMM)Hmgu>/Washc5<+>
- Wbp2: Wbp2<tm2a(EUCOMM)Wtsi>/Wbp2<tm2a(EUCOMM)Wtsi>
- wd: wd/wd
- Wdr37: Wdr37<tm1a(KOMP)Wtsi>/Wdr37<tm1a(KOMP)Wtsi>
- Wdr4: Wdr4<em1Bcgen>/Wdr4<em1Bcgen> PMID:39255038
- Wdr47: Wdr47<tm1a(EUCOMM)Wtsi>/Wdr47<tm1a(EUCOMM)Wtsi>
- Wdr72: Wdr72<tm1a(KOMP)Wtsi>/Wdr72<tm1a(KOMP)Wtsi> PMID:25008349
- Wdr81: Wdr81<m1Btlr>/Wdr81<m1Btlr>
- Wfs1: Wfs1<tm1Koks>/Wfs1<tm1Koks> PMID:19041897; Wfs1<tm1Koks>/Wfs1<+> PMID:19293327; Wfs1<tm1Koks>/Wfs1<tm1Koks> PMID:19293327
- Whrn (whirlin): Whrn<wi>/Whrn<wi> PMID:14098314
- Wnt2: Wnt2<tm1Bjw>/Wnt2<tm1Bjw> PMID:8951051
- Wwox: Wwox<tm1.1Mald>/Wwox<tm1.1Mald> PMID:19936220; Wwox<tm2.1Ria>/Wwox<tm2.1Ria> PMID:23254685; Wwox<em1Mald>/Wwox<em1Mald> PMID:36828035
- Wwtr1: Wwtr1<tm1Whun>/Wwtr1<tm1Whun> PMID:17251353
- Xdh: Xdh<tm1Mrc>/Xdh<+> PMID:12502743
- Xirp1: Xirp1<tm1Dofr>/Xirp1<tm1Dofr> PMID:19843512
- Xirp2: Xirp2<tm1Jl>/Xirp2<tm1Jl> PMID:20360251
- Xpa (xeroderma pigmentosum, complementation group A): Xpa<tm1Tnka>/Xpa<tm1Tnka> PMID:18790090
- Xpnpep1: Xpnpep1<Gt(S22-1B1)Sor>/Xpnpep1<Gt(S22-1B1)Sor> PMID:23131567
- Zbtb20: Zbtb20<tm1.1Wpjz>/Zbtb20<tm1.1Wpjz> PMID:19273596
- Zc3hc1 (zinc finger, C3HC type 1): Zc3hc1<tm1a(KOMP)Wtsi>/Zc3hc1<tm1a(KOMP)Wtsi>
- Zcchc8: Zcchc8<em1Sgao>/Zcchc8<em1Sgao> PMID:31747613
- Zdbf2: Zdbf2<em1Dhbh>/Zdbf2<+> PMID:27841881
- Zdhhc13: Zdhhc13<Gt(AC0492)Wtsi>/Zdhhc13<Gt(AC0492)Wtsi> PMID:23077216
- Zdhhc17 (zinc finger, DHHC domain containing 17): Zdhhc17<Gt(RRJ233)Byg>/Zdhhc17<Gt(RRJ233)Byg> PMID:21775500
- Zdhhc3: Zdhhc3<tm1.2Lusc>/Zdhhc3<tm1.2Lusc> PMID:27875292
- Zdhhc9: Zdhhc9<tm1Lex>/Y PMID:29944857
- Zfand5: Zfand5<Gt(OST223460)Lex>/Zfand5<Gt(OST223460)Lex> PMID:16424905
- Zfhx3: Zfhx3<tm1.2Jtd>/Zfhx3<+> PMID:22644989
- Zfp106 (zinc finger protein 106): Zfp106<tm1a(KOMP)Wtsi>/Zfp106<tm1a(KOMP)Wtsi>
- Zfp202: Zfp202<tm1(NCOM)Cmhd>/Zfp202<tm1(NCOM)Cmhd>
- Zfp251: Zfp251<em1Hgseo>/Zfp251<em1Hgseo> PMID:36565788
- Zfp30: Zfp30<em1Snpk>/Zfp30<em1Snpk> PMID:32860515
- Zfp36: Zfp36<tm1Pjb>/Zfp36<tm1Pjb> PMID:8630730; Zfp36<tm4.2Pjb>/Zfp36<tm4.2Pjb> PMID:22491258
- Zfp410: Zfp410<tm1a(EUCOMM)Hmgu>/Zfp410<tm1a(EUCOMM)Hmgu> PMID:33859416
- Zfp423 (zinc finger protein 423): Zfp423<nur12>/Zfp423<nur12> PMID:17151198; Zfp423<tm1Reed>/Zfp423<tm1Reed> PMID:17524391
- Zfp462: Zfp462<Tn(pb-Act-RFP)1.090115023-HRAZhu>/Zfp462<+> PMID:27621227
- Zfp469: Zfp469<em1Chms>/Zfp469<em1Chms> PMID:34368841
- Zfp521: Zfp521<tm1Nohk>/Zfp521<tm1Nohk> PMID:24676388
- Zfp760: Zfp760<tm1a(EUCOMM)Hmgu>/Zfp760<+>
- Zfx: Zfx<tm1Dcp>/Y PMID:9187153; Zfx<tm1Dcp>/Zfx<tm1Dcp> PMID:9187153
- Zfyve26: Zfyve26<tm1.1Cahb>/Zfyve26<tm1.1Cahb> PMID:24367272
- Zfyve27: Zfyve27<tm1Kei>/Zfyve27<tm1Kei> PMID:33172474
- Zic1: Zic1/Zic4<tm1Kjmi>/Zic1<+> PMID:15338008
- Zic4: Zic1/Zic4<tm1Kjmi>/Zic4<+> PMID:15338008
- Zic5: Zic5<tm1Jaru>/Zic5<tm1Jaru> PMID:15136147
- Zmpste24: Zmpste24<tm1Sgy>/Zmpste24<tm1Sgy> PMID:20421363; Zmpste24<tm1Otin>/Zmpste24<tm1Otin> PMID:20805469
- Zmynd10: Zmynd10<tm1(KOMP)Wtsi>/Zmynd10<tm1(KOMP)Wtsi> PMID:29601588
- Zmynd8: Zmynd8<tm1a(EUCOMM)Wtsi>/Zmynd8<+>
- Zranb1: Zranb1<em1Shios>/Zranb1<em1Shios> PMID:36087511
- Zscan10: Zscan10<Gt(285B6)1.1Cmhd>/Zscan10<Gt(285B6)1.1Cmhd> PMID:25111779
- Zswim6: Zswim6<tm1.2Itl>/Zswim6<tm1.2Itl> PMID:28433741

Further genes annotated to more specific terms (256):
1700016L21Rik, Abcb1a, Abcb4, Abcc4, Abcc9, Actn4, Adam17, Adck2, Adcyap1, Adh1, Adra2b, ag, Akr1b1, Aloxe3, Alpl, Anxa1, Apln, Aprt, Arhgap17, Arih2, Arv1, Asah1, Ate1, Atp6v1b2, Atp7a,
Atpaf1, Atxn1l, Atxn7, Barhl2, Bcr, Bhlha15, Bhmt, Btd, Cacnb4, Camk2b, Card14, Cby1, Ccdc3, Ccdc88c, Ccr2, Cd151, Cd74, Cdkn2c, Cdo1, Celf1, Cep290, Chordc1, Cldn1, Clmp, Cnp,
Col19a1, Col7a1, Ctsc, Ctsf, Ctsl, Cux1, Cycs, Cyld, Cyp4f39, Dab1, Dgat2, Dnajc11, Dnajc5, Dnm3os, Dync1h1, E2f3, Ednrb, Elf3, Elovl4, Eng, Epcam, Ercc2, Ereg, exf, Fah,
Fan1, Fance, Fgl2, Fkbp8, Fndc4, Foxf1, Foxj1, fpw, Fshr, Fzd4, G6pc1, Gan, Gbp2b, Gcdh, Gga1, Gga3, Gimap5, Glb1, Gnb5, Gng3, Golm1, Gpr132, Gpr50, Grin3b, Gulo,
Hadhb, Hamp, Helz2, Hexa, Hexb, Hgs, Hmces, Hmgb1, Hmox1, Hoxc13, Hpse2, Htr3a, Hydin, Id2, Ifit1, Ikbke, Il18bp, Il1r1, Il2, Il2ra, Il2rb, Il4ra, Inhba, Islr, jb,
Jhy, Kcnj11, Kcnj8, Kdm5b, Kif26a, Klhl40, Klhl41, Kras, Krd, Krt1, Lhx3, Lmf1, Ltb, Maf1, Manf, Mdga2, Med30, Mgp, Mlxipl, Mmp7, Mocs2, Mplkip, Mpzl1, Mrpl3, Myo5a,
Myo7a, Naglu, Nav2, Ndfip1, Ndufs6, Nfix, Ninj2, Nipal4, Nkx2-3, nmf65, Nod2, Nrg1, Ostm1, Otc, Park7, Parl, Pax7, Pcdha9, Pdss2, Pdyn, Pfdn1, Pglyrp1, Pglyrp2, Pglyrp4, Pi4k2a,
Pik3cg, Pkp1, Pkp3, Pla2g6, Plau, Pnpla7, Polg, Popdc2, Ppp1r13b, Prf1, Prkdc, Prnp, Prx, Ptgs2, Pthlh, Pura, Pus1, Rab27a, Rab8a, Rag2, Rb1, Rbm38, Rgs5, Rgs7, Rhbdf2,
Rigi, Rnd3, Rorc, Rrm2b, Ryk, Scgb1a1, Sclt1, Scn2a, Scnn1g, Sele, Selp, Sftpc, Sharpin, Shox2, Skil, Slc12a1, Slc19a3, Slc30a7, Slc40a1, Slc43a2, Slc4a10, Slc7a7, Slurp2, Smarcb1, Snord116,
Snrk, Snx27, Son, Sp4, Spg11, Sprtn, Stx11, Tardbp, Tax1bp1, Tet2, Timp1, Tmeff2, Tnfaip8l2, Tnni2, Tomm7, Tpmt, Tpp2, Traf2, Trim37, Trms, Trp73, Trpv5, Tslp, Ttc8, Tubb4a,
Twist2, Ucp2, Xrcc6, Zfand2b, Zfp148, Zfp750
